Organism: Homo sapiens
Source: miEAA, NPInter mature

microRNAs (2):
hsa-miR-670-5p, hsa-miR-5590-3p

microRNA set: NONHSAG014540
